Organism: Homo sapiens
Source: CellMarker 2.0
Tissue: Thymus
Condition: Thoracic aortic aneurysm

Marker genes (2):
- MYH11 (myosin heavy chain 11): experiment (PMID 33092471)
- ACTA2 (actin alpha 2, smooth muscle): experiment (PMID 33092471)

Cell type: Cancer cell, Thymus, Thoracic aortic aneurysm
Cell Ontology: CL:0001064
Papers: Variants of Focal Adhesion Scaffold Genes Cause Thoracic Aortic Aneurysm. Circulation research 2020 (PMID 33092471)
